GO term: nuclear cap binding complex
Species: Dictyostelium discoideum
Database: Gene Ontology annotations
Description: A conserved heterodimeric protein complex that binds to the 5' terminal cap structure m7G(5')ppp(5')N of nascent eukaryotic RNA polymerase II transcripts such as pre-mRNA and U snRNA. The consists of proteins known as CBP20 and CBP80, binds to cap structures in the nucleus, and is involved in pre-mRNA splicing, 3'-end formation, and RNA nuclear export.
Identifier: GO:0005846
Synonyms: nuclear CBC
Parent terms: is a RNA cap binding complex
Aspect: cellular component
Evidence codes: IBA biological aspect of ancestor; IEA electronic annotation; ISS sequence or structural similarity

Genes annotated directly (2):
- ncbp2 (RNA recognition motif-containing protein RRM): part of, IEA; ISS; IBA
- ncbp1 (initiation factor eIF-4 gamma middle domain-containing protein): part of, IEA; ISS; IBA
